Gene set: ikzf1
Species: Homo sapiens
Database: Harmonizome dataset GeneRIF Biological Term Annotations
Description: IKAROS family zinc finger 1 (Ikaros). This gene encodes a transcription factor that belongs to the family of zinc-finger DNA-binding proteins associated with chromatin remodeling. The expression of this protein is restricted to the fetal and adult hemo-lymphopoietic system, and it functions as a regulator of lymphocyte differentiation. Several alternatively spliced transcript variants encoding different isoforms have been described for this gene. Most isoforms share a common C-terminal domain, which contains two zinc finger motifs that are required for hetero- or homo-dimerization, and for interactions with other proteins. The isoforms, however, differ in the number of N-terminal zinc finger motifs that bind DNA and in nuclear localization signal presence, resulting in members with and without DNA-binding properties. Only a few isoforms contain the requisite three or more N-terminal zinc motifs that confer high affinity binding to a specific core DNA sequence element in the promoters of target genes. The non-DNA-binding isoforms are largely found in the cytoplasm, and are thought to function as dominant-negative factors. Overexpression of some dominant-negative isoforms have been associated with B-cell malignancies, such as acute lymphoblastic leukemia (ALL). [provided by RefSeq, May 2014] (NCBI Entrez Gene Database, 10320)
Set type: biological term
Association: gene-biological term associations from literature-supported statements describing functions of genes
Measurement: association by literature curation

Genes (18):
- ARID5B (AT-rich interaction domain 5B)
- CDKN2A (cyclin dependent kinase inhibitor 2A)
- CEBPE (CCAAT enhancer binding protein epsilon)
- CRLF2 (cytokine receptor like factor 2)
- ERG (ETS transcription factor ERG)
- ETS1 (ETS proto-oncogene 1, transcription factor)
- IFIH1 (interferon induced with helicase C domain 1)
- IGH (immunoglobulin heavy locus)
- IKZF1 (IKAROS family zinc finger 1)
- IRF5 (interferon regulatory factor 5)
- IRF8 (interferon regulatory factor 8)
- JAK1 (Janus kinase 1)
- JAK2 (Janus kinase 2)
- JAK3 (Janus kinase 3)
- NCF2 (neutrophil cytosolic factor 2)
- SPRED1 (sprouty related EVH1 domain containing 1)
- STAT4 (signal transducer and activator of transcription 4)
- TYK2 (tyrosine kinase 2)
